# isgf3

Organism: Homo sapiens
Source: Harmonizome dataset GeneRIF Biological Term Annotations
Set type: biological term
Association: gene-biological term associations from literature-supported statements describing functions of genes
Measurement: association by literature curation

Genes (10):
IRF9, CXCL8, STAT1, STAT2, MED14, IRF7, PRDM1, IFNB1, NOD1, RSAD2
